GO term: peptide deformylase activity
Species: Mus musculus
Database: Gene Ontology annotations
Description: Catalysis of the reaction: formyl-L-methionyl peptide + H2O = formate + methionyl peptide.
Identifier: GO:0042586
Parent terms: is a hydrolase activity, acting on carbon-nitrogen (but not peptide) bonds, in linear amides
Aspect: molecular function
Evidence codes: IBA biological aspect of ancestor; IEA electronic annotation; ISO sequence orthology; ISS sequence or structural similarity

Genes annotated directly (1):
- Pdf (peptide deformylase (mitochondrial)): enables, IEA; ISS; IBA; ISO
